GTEx Nerve 20-29 vs 30-39
Homo sapiens, Enrichr library GTEx Aging Signatures 2021

Set type: genes differentially expressed between older and younger samples
Resource: https://gtexportal.org/

Up-regulated or higher (250):
ABCB5, ABCG5, ACTR1AP1, ADGRA1, AHRR, ANKRD18A, AOC1, AQP4-AS1, ATP2B2, B3GAT1-DT, BNIP3P30, BRINP3, C10orf90, C4orf50, CABCOCO1, CALR3, CCL24, CCT7P2, CD1C, CD1E, CD40LG, CDH10, CDH18, CFHR1, CFHR4,
CHRNA6, CLEC19A, CLVS2, CNTN2, COL19A1, COL22A1, COL25A1-DT, CPA6, CPNE7, CRABP1, CSMD3, CTAGE4, CXCL11, CYP2C19, DCD, DDTP1, DKK4, DNASE2B, DRD1, DSC3, DUX4L27, EDAR, EEF1GP7, ENTPD8, EPHA6,
ESPN, FAM135B, FAM163B, FAM230I, FAM30A, FATE1, FBN3, FEZF1, FGA, FGF5, FGG, FHP1, FIGLA, FMR1-AS1, FMR1NB, FOLH1B, FSD1, GABRA4, GABRG1, GAP43, GBP7, GDNF, GDPD2, GMNC, GPR15,
GRIK2, GRIK4, GXYLT1P6, H4C2, HCG20, HLA-DOA, HLA-DPB2, HNF4G, HOXD10, HOXD11, ICOS, IDO1, IL1RAPL2, IL2, ITPRID1, KC6, KCNK17, KHDRBS2, KIAA1210, KLKP1, KLRC3, KLRC4, KRT18P17, KRT18P52, KRT42P,
LINC00173, LINC00189, LINC00880, LINC01013, LINC01109, LINC01168, LINC01291, LINC01310, LINC01340, LINC01343, LINC01374, LINC01411, LINC01450, LINC01630, LINC01976, LINC02097, LINC02126, LINC02266, LINC02274, LINC02511, LINC02525, LINC02538, LINC02567, LINC02611, LINC02763,
LINC02829, LINC02898, LINC02922, LOC100128601, LOC100129540, LOC100288001, LOC100421508, LOC100507250, LOC101927143, LOC101928932, LOC101929586, LOC102723883, LOC102724434, LOC107984761, LOC112267859, LOC283194, LOC283387, LOC441887, LOC645433, LRRC36, LRRC63, MAL2-AS1, MGAT4C, MIR3142HG, MTHFD2P1,
MTND1P6, MXRA5Y, MYMK, NAV2-AS5, NDST4, NMUR2, NOL4, NPAP1, NPIPB15, NTRAS, NUPR2, OPCML, OR1K1, OR2T33, PABPC1L2B, PCAT18, PCDHA3, PCP4, PDE4DIPP4, PGAM4P2, PKD1P2, PLD4, PLEKHG4B, PLG, PNMA5,
POM121L2, POU3F4, PPIAP84, PPP1R42, PTF1A, PTH2R, PURPL, PVALEF, PWAR1, PYHIN1, QRSL1P3, RAB6C-AS1, RALYL, RASEF, RASGRF1, RN7SL172P, RNA5SP498, RNF222, RPL12P24, RPL18AP7, RPL21P42, RPL21P54, RPL31P34, RPL7AP44, RPS23P9,
RPSAP44, RSPH10B2, SACS-AS1, SAILR, SALL3, SERTM2, SGO1-AS1, SHH, SIGLEC8, SIX3, SLC14A1, SLC22A8, SLC6A12-AS1, SLC6A15, SOX1-OT, SPATA8, SPIB, SST, SULT1C2, SUPT20HL1, SYT3, TBC1D3B, TBC1D3L, TFAP2B, THORLNC,
TLL2, TMEM132E-DT, TMIGD2, TMPRSS11F, TNRC6B-DT, TOMM20L, TOX3, TRIM50, TRIM60P14, UCN2, ULK4P3, UNC5B-AS1, UPK1B, USP17L2, UTF1, VSIG1, XCL1, XKR4, ZC3H11D, ZFR2, ZKSCAN8P2, ZNF280A, ZNF559-ZNF177, ZNF676, ZNF804A

Down-regulated or lower (250):
A4GNT, ACE2, ACTC1, ACVR1C, ADGRG2, ADH7, ADIPOQ, ADIPOQ-AS1, ADM, AGR2, AGTR1, ALAS2, ALKAL2, AMER2, ANGPTL4, AOX2P, APOL4, AQP9, ART1, ASB11, ASB5, ATP4B, BARX1, BARX2, BCL2A1,
BEST3, BNIP3P17, BPIFB9P, BTNL8, C4orf54, C5orf47, CA1, CA4, CARTPT, CBR1-AS1, CCK, CHI3L2, CHRNB4, CHRND, CIDEA, CIDEC, CISH, CLCA2, CLSTN2-AS1, COMP, CSN1S1, CSPG4BP, CSRP3, CST2, CTAG2,
CTCFL, CUX2, CXCL5, CYP11B1, CYP4F22, DDX11L10, DDX20P1, DES, E2F8, ECEL1, EDN3, EQTN, F5, FABP4, FAM43B, FCGR3B, FFAR2, FOLR3, FOXA1, FOXG1, FPR2, G0S2, GALNT15, GBX2, GHET1,
GLULP1, GLULP4, GNAT1, GP2, GPD1, GSTM1, GSTT3P, H2BC13, H2BC17, H4C3, HAPLN1, HASPIN, HBD, HBM, HNF4A, HNRNPA3P3, HOXC12, HOXC13, HPSE2, HSPA5P1, HYAL4, IFITM9P, IGF1, IL1R2, IRX6,
KCNH5, KCNS2, KIAA1671-AS1, KRT26, KRT6B, KRT7, KRT7-AS, KRT75, KRT8P45, KRTAP1-5, KRTAP7-1, LAMP3, LBX1, LGALS12, LILRA5, LINC00449, LINC00485, LINC00494, LINC00858, LINC01070, LINC01085, LINC01204, LINC01235, LINC01445, LINC01485,
LINC01649, LINC01704, LOC100421580, LOC100505851, LOC101928797, LOC101928940, LOC102724050, LOC105369519, LOC107984450, LOC389199, LOC643307, LOC644909, LOC646674, MAP1LC3C, MB, MCEMP1, MEDAG, MIP, MIR202HG, MMP3, MRLN, MROH9, MS4A6E, MSLNL, MT1A,
MT1G, MT1X, MUC17, MUC2, MUC7, MYH6, MYL1, MYOD1, MYOG, NKX2-1, NRTN, NUCB1-AS1, NWD2, OLAH, OR2A20P, PART1, PAX1, PCK1, PCLAF, PCOLCE2, PHGR1, PLA2G2A, PLEKHG6, PLIN1, PLIN2,
PLIN4, PM20D1, POU5F1P4, PPDPFL, PPP1R3A, PROCR, PTX3, RAB3B, RARRES1, RBP4, RD3, RDM1P2, REG1B, REG3G, RFPL4B, RIPPLY3, RIT2, RLIMP3, RNA5SP393, RNF17, RNU2-22P, RNU6-1157P, RNU6-1262P, RPL21P23, RPL21P98,
RPL23AP36, RPL26P10, RPL28P5, RPL37P9, RPL6P28, RPL7P3, RPL9P18, RPRM, RPS14P1, RPS2P51, RPS4XP1, RPS5P5, RPSAP13, RXFP2, S100A12, S100A8, S100A9, SBF1P2, SCARNA7, SCN4A, SERPINA6, SHISAL2B, SLC13A5, SLC16A10, SLC39A14,
SMIM24, SNAP25-AS1, SNORA15B-2, SNORA77, SOHLH2, SOST, STRIT1, SULT1B1, TAC1, TDRD5, TMEM61, TMPRSS2, TNMD, TRARG1, TRIML2, TRPM8, TUBB8, UBE2H-DT, USH1G, VGLL2, WWC2-AS1, ZAR1L, ZG16B, ZNF730, ZNF849P
